Organism: Homo sapiens
Source: Harmonizome dataset HPO Gene-Disease Associations
Set type: phenotype
Association: gene-phenotype associations by mapping disease genes to disease phenotypes
Measurement: association by data aggregation

Genes (75):
- ABCA12 (ATP binding cassette subfamily A member 12)
- ABCC9 (ATP binding cassette subfamily C member 9)
- ABHD5 (abhydrolase domain containing 5, lysophosphatidic acid acyltransferase)
- ADAMTS2 (ADAM metallopeptidase with thrombospondin type 1 motif 2)
- ALOX12B (arachidonate 12-lipoxygenase, 12R type)
- ANTXR1 (ANTXR cell adhesion molecule 1)
- ARID1B (AT-rich interaction domain 1B)
- ATRX (ATRX chromatin remodeler)
- BAZ1B (bromodomain adjacent to zinc finger domain 1B)
- BDNF (brain derived neurotrophic factor)
- CCDC8 (coiled-coil domain containing 8 subunit of 3M complex)
- CLIP2 (CAP-Gly domain containing linker protein 2)
- CUL4B (cullin 4B)
- CUL7 (cullin 7)
- CYP4F22 (cytochrome P450 family 4 subfamily F member 22)
- EDA (ectodysplasin A)
- EDA2R (ectodysplasin A2 receptor)
- EDAR (ectodysplasin A receptor)
- EDARADD (EDAR associated via death domain)
- EHMT1 (euchromatic histone lysine methyltransferase 1)
- ELN (elastin)
- EPHX1 (epoxide hydrolase 1)
- ERCC1 (ERCC excision repair 1, endonuclease non-catalytic subunit)
- ERCC2 (ERCC excision repair 2, TFIIH core complex helicase subunit)
- ERCC5 (ERCC excision repair 5, endonuclease)
- ERCC6 (ERCC excision repair 6, chromatin remodeling factor)
- FBXL4 (F-box and leucine rich repeat protein 4)
- FGD1 (FYVE, RhoGEF and PH domain containing 1)
- FOXC1 (forkhead box C1)
- FOXG1 (forkhead box G1)
- GBA1 (glucosylceramidase beta 1)
- GTF2I (general transcription factor IIi)
- GTF2IRD1 (GTF2I repeat domain containing 1)
- HDAC8 (histone deacetylase 8)
- HGSNAT (heparan-alpha-glucosaminide N-acetyltransferase)
- HSPG2 (heparan sulfate proteoglycan 2)
- IDUA (alpha-L-iduronidase)
- IFT122 (intraflagellar transport 122)
- IFT43 (intraflagellar transport 43)
- IGF1R (insulin like growth factor 1 receptor)
- KANSL1 (KAT8 regulatory NSL complex subunit 1)
- KIFBP (kinesin family binding protein)
- LIMK1 (LIM domain kinase 1)
- LIPN (lipase family member N)
- MBD5 (methyl-CpG binding domain protein 5)
- MCOLN1 (mucolipin TRP cation channel 1)
- MECP2 (methyl-CpG binding protein 2)
- MGAT2 (alpha-1,6-mannosyl-glycoprotein 2-beta-N-acetylglucosaminyltransferase)
- MSX1 (msh homeobox 1)
- MYCN (MYCN proto-oncogene, bHLH transcription factor)
- NIPAL4 (NIPA like domain containing 4)
- NRAS (NRAS proto-oncogene, GTPase)
- OBSL1 (obscurin like cytoskeletal adaptor 1)
- OCRL (OCRL inositol polyphosphate-5-phosphatase)
- PAX6 (paired box 6)
- PHGDH (phosphoglycerate dehydrogenase)
- PITX2 (paired like homeodomain 2)
- POMGNT1 (protein O-linked mannose N-acetylglucosaminyltransferase 1 (beta 1,2-))
- PSAT1 (phosphoserine aminotransferase 1)
- RAB3GAP1 (RAB3 GTPase activating protein catalytic subunit 1)
- RAB3GAP2 (RAB3 GTPase activating non-catalytic protein subunit 2)
- RAB40AL (RAB40A like)
- RAI1 (retinoic acid induced 1)
- RFC2 (replication factor C subunit 2)
- RPS6KA3 (ribosomal protein S6 kinase A3)
- SCARF2 (scavenger receptor class F member 2)
- SMARCA2 (SWI/SNF related BAF chromatin remodeling complex subunit ATPase 2)
- TBC1D24 (TBC1 domain family member 24)
- TBL2 (transducin beta like 2)
- TFAP2A (transcription factor AP-2 alpha)
- TFAP2B (transcription factor AP-2 beta)
- TGM1 (transglutaminase 1)
- WDR19 (WD repeat domain 19)
- WDR35 (WD repeat domain 35)
- WT1 (WT1 transcription factor)

Gene list: eclabion
A turning outward of the lip or lips, that is, eversion of the lips. (Human Phenotype Ontology, HP_0012472)
Link: http://compbio.charite.de/hpoweb/showterm?id=HP:0012472
